endoplasmic reticulum unfolded protein response
Homo sapiens, Gene Ontology annotations

The series of molecular signals generated as a consequence of the presence of unfolded proteins in the endoplasmic reticulum (ER) or other ER-related stress; results in changes in the regulation of transcription and translation.

Identifier: GO:0030968
Synonyms: ER unfolded protein response; erUPR
Parent terms: is a response to endoplasmic reticulum stress; is a intracellular signal transduction; part of cellular response to unfolded protein
Child terms with annotated genes: IRE1-mediated unfolded protein response (10); PERK-mediated unfolded protein response (7); ATF6-mediated unfolded protein response (8)
Aspect: biological process
Evidence codes: IBA biological aspect of ancestor; IDA direct assay; IEA electronic annotation; IMP mutant phenotype; ISS sequence or structural similarity; TAS traceable author statement

Genes annotated directly (37):
- AGR2 (anterior gradient 2, protein disulphide isomerase family member): acts upstream of or within, IDA PMID:31040128
- AMFR (autocrine motility factor receptor): involved in, IMP PMID:17157811; IBA
- ASB11 (ankyrin repeat and SOCS box containing 11): involved in, IDA PMID:31387940
- ATF4 (activating transcription factor 4): involved in, ISS; IEA
- ATF6 (activating transcription factor 6): involved in, TAS PMID:19816510; IBA
- BHLHA15 (basic helix-loop-helix family member a15): involved in, ISS; IEA
- CDK5RAP3 (CDK5 regulatory subunit associated protein 3): involved in, IMP PMID:23152784; IBA
- CREB3 (cAMP responsive element binding protein 3): involved in, IDA PMID:16940180; IDA PMID:18391022
- CREB3L1 (cAMP responsive element binding protein 3 like 1): involved in, ISS
- CTH (cystathionine gamma-lyase): involved in, TAS PMID:22169477
- DDIT3 (DNA damage inducible transcript 3): involved in, ISS; IEA
- DERL1 (derlin 1): involved in, IDA PMID:15215856; IBA
- DERL2 (derlin 2): involved in, IDA PMID:16449189; IBA
- DERL3 (derlin 3): involved in, IDA PMID:16449189; IBA
- EIF2AK3 (eukaryotic translation initiation factor 2 alpha kinase 3): involved in, IDA PMID:10677345; IDA PMID:11907036; TAS PMID:19816510; IDA PMID:22169477
- ERLEC1 (endoplasmic reticulum lectin 1): involved in, IEA; IBA
- ERMP1 (endoplasmic reticulum metallopeptidase 1): acts upstream of or within, IMP PMID:27566589
- ERN1 (endoplasmic reticulum to nucleus signaling 1): involved in, IDA PMID:20625543; IEA
- HSPA1A (heat shock protein family A (Hsp70) member 1A): involved in, IDA PMID:20625543
- HSPA5 (heat shock protein family A (Hsp70) member 5): involved in, TAS PMID:19816510; IBA; IEA
- MBTPS1 (membrane bound transcription factor peptidase, site 1): involved in, TAS
- MBTPS2 (membrane bound transcription factor peptidase, site 2): involved in, TAS
- NFE2L2 (NFE2 like bZIP transcription factor 2): involved in, ISS
- OS9 (OS9 endoplasmic reticulum lectin): involved in, IEA; IBA
- PARP16 (poly(ADP-ribose) polymerase family member 16): involved in, IMP PMID:23103912; IBA
- PIAS2 (protein inhibitor of activated STAT 2): involved in, IDA PMID:20408817
- PTPN1 (protein tyrosine phosphatase non-receptor type 1): involved in, IDA PMID:22169477
- QRICH1 (glutamine rich 1): involved in, IMP PMID:33384352
- RNF7 (ring finger protein 7): involved in, IDA PMID:31387940
- SELENOS (selenoprotein S): involved in, IDA PMID:15215856; IBA
- SIRT1 (sirtuin 1): involved in, IDA PMID:20955178; IEA
- TBL2 (transducin beta like 2): involved in, IMP PMID:25393282; IBA
- VAPB (VAMP associated protein B and C): involved in, IMP PMID:16891305
- VCP (valosin containing protein): involved in, TAS PMID:15215856
- WFS1 (wolframin ER transmembrane glycoprotein): involved in, IBA; IEA
- XBP1 (X-box binding protein 1): involved in, IDA PMID:25239945; IDA PMID:31387940; ISS; IEA
- YOD1 (YOD1 deubiquitinase): involved in, IMP PMID:19818707; IBA

Genes annotated directly: involved in, IEA (6):
- ATF3 (activating transcription factor 3)
- STUB1 (STIP1 homology and U-box containing protein 1)
- PRNP (prion protein (Kanno blood group))
- AATF (apoptosis antagonizing transcription factor)
- ERN2 (endoplasmic reticulum to nucleus signaling 2)
- DNAJC3 (DnaJ heat shock protein family (Hsp40) member C3)

Genes annotated directly: involved in, IBA (14):
RHBDD2, ATF6B, TMBIM4, HERPUD1, EDEM2, PARP8, TMTC4, ERO1A, ERO1B, EDEM3, SERP2, SERP1, PARP6, HERPUD2

Further genes annotated to more specific terms (7):
- CREBZF (CREB/ATF bZIP transcription factor)
- DNAJC10 (DnaJ heat shock protein family (Hsp40) member C10)
- EIF2S1 (eukaryotic translation initiation factor 2 subunit alpha)
- MANF (mesencephalic astrocyte derived neurotrophic factor)
- RPAP2 (RNA polymerase II associated protein 2)
- RTCB (RNA 2',3'-cyclic phosphate and 5'-OH ligase)
- TSLIG1 (tRNA splicing ligase complex subunit 1)
